Organism: Sus scrofa
Source: Gene Ontology annotations
Aspect: molecular function
Evidence codes: IBA biological aspect of ancestor; IEA electronic annotation

Genes annotated directly (5):
- A0A286ZJU7: enables, IBA
- GLG1 (golgi glycoprotein 1): enables, IBA
- ITGAV (integrin subunit alpha V): contributes to, IEA
- ITGB3 (integrin subunit beta 3): contributes to, IEA
- KL (klotho): enables, IBA

Genes annotated directly: enables, IBA; IEA (6):
- FGFR1
- FGFR3
- FGFR2
- FIBP (FGF1 intracellular binding protein)
- FGFR4
- GPC1 (glypican 1)

Genes annotated directly: enables, IEA (5):
API5, FGFBP1, FGFBP3, KLB, THBS1

GO term: fibroblast growth factor binding
Binding to a fibroblast growth factor.
Identifier: GO:0017134
Synonyms: FGF binding
Parent terms: is a growth factor binding
